Organism: Xenopus tropicalis
Source: Alliance of Genome Resources disease annotations
Evidence codes: IEA electronic annotation

Associated genes (1):
- kalrn (kalirin RhoGEF kinase): implicated via orthology, IEA based on KALRN (Hsa)

Disease: cerebral atherosclerosis
An atherosclerosis of the cerebral vasculature.
Identifier: DOID:12720
Synonyms: cerebral atheroscleroses
Parent terms: is a atherosclerosis
